Organism: Caenorhabditis elegans
Source: Gene Ontology annotations
Aspect: molecular function
Evidence codes: IPI physical interaction

Genes annotated directly (1):
- hsp-90 (Heat shock protein 90): enables, IPI with pph-5 PMID:26593036

GO term: protein phosphatase 5 binding
Binding to protein phosphatase 5.
Identifier: GO:1990634
Synonyms: protein phosphatase T binding
Parent terms: is a protein phosphatase binding
